peptidyl-lysine trimethylation
Caenorhabditis elegans, Gene Ontology annotations

The methylation of peptidyl-lysine to form peptidyl-N6,N6,N6-trimethyl-L-lysine.

Identifier: GO:0018023
Parent terms: is a peptidyl-lysine methylation
Aspect: biological process
Evidence codes: IMP mutant phenotype

Genes annotated directly (1):
- Y39A1A.21 (ATP synthase subunit C lysine N-methyltransferase): involved in, IMP PMID:30530489
